Structure: SM2L.app
Species: Caenorhabditis elegans
Database: Alliance of Genome Resources curated wild-type expression
Description: post-embryonic cell of pedigree SM2L.app
Identifier: WBbt:0007318
Parent terms: is a post-embryonic cell

Genes expressed here (1):
- dig-1 (Mesocentin): (Nematoda Life Stage, in situ reporter) PMID:16887823
